# monoatomic cation homeostasis

Organism: Xenopus tropicalis
Source: Gene Ontology annotations
Aspect: biological process
Evidence codes: IBA biological aspect of ancestor; IEA electronic annotation

Any process involved in the maintenance of an internal steady state of monoatomic cations within an organism or cell. Monatomic cations (also called simple cations) are cations consisting of exactly one atom.

Genes annotated directly (2):
- unc80 (unc-80 homolog, NALCN channel complex subunit): involved in, IBA
- fbxl5 (F-box and leucine-rich repeat protein 5): acts upstream of or within, IEA

Further genes annotated to more specific terms (192):
fth1, slc9a5, edn2, gpr89b, selenon, slc8a1, XB5932841, inhbc, herpud1, slc8a2, abcb6, hamp2, calcb, atp6v1h, atp6v0d1, slc4a5, LOC100487926, LOC100127794, slc9a2l, atp6ap1, slc30a9, smdt1, cybrd1, slc7a11, micu2,
atp12al, atp2b2, tmem178a, trpc5, glrx3, slc39a14, wfs1, aco1, slc4a8, LOC100487899, atp2a1, atp1a1, iscu, cnnm1, abcb7, tfr2, atp1a3, atp13a3, pdzd8, fxn, clcc1, frrs1, slc24a2, stim2, atp6v0d2,
cib2, cnnm2, slc30a1, dmxl1, slc39a10, slc35g1, atp13a1, slc4a2, slc9a2, atp1a2, hamp, atp13a2, slc39a7, slc9a3, atp13a5, tfrc, atp13a5l.2, trpc3, slc4a3, cav1, slc9a7, LOC101730999, trpc6, tgm2, psen2,
atp7a, commd1, slc24a1, tmem165, atp6v0a2, atp1b2, slc11a1, atp13a4, slc8a3, atp1b1, stc2, trpc2, cnnm4, letm1, ryr1, MGC79725, LOC100494846, atp6v1d, cln3, tmem64, pth1r, mcub, tmco1, atp2c2, edn3,
atp2c1, cav2, ccdc47, cisd1, trpc1, slc39a5, atp7b, atp6ap1l, LOC101730384, XB5937757, trpc4, bola2B, tcirg1, cav3, atp6v1b1, LOC116406486, atp4a, slc11a2, slc39a12, atp2a2, slc30a10, scara5, slc4a1, zng1b, fthi,
MGC76132, slc30a7, slc39a13, rgn, gpr39, atp2a3, stim1, slc9a8, cib3, cherp, slc4a10, atp2b3, atp13a5l, stc1, slc4a7, sco1, MGC75752, anxa6, slc9b2, tnfrsf11a, atp13al, selenok, slc24a4, slc39a9, mcur1,
dmxl2, LOC100488346, asph, kcnk16, ireb2, cyb561, slc9a6, kcnh1, slc39a6, atp2b1, atp1b3, tmem203, mcu, edn1, LOC101732366, slc9a4, slc30a5, psen1, thada, atp6ap1.2, casr, atp6v1b2, slc24a5, tmem87b, slc4a9,
cd40, slc9a1, dhrs7c, sv2b, atp4b, micu3, micu1, atp6v0a1, ncoa4, cav3.2, slc39a4, slc39a8, atp6v0a4, ryr3, slc4a4, slc9a9, cnnm3

Identifier: GO:0055080
Parent terms: is a monoatomic ion homeostasis
Child terms with annotated genes: regulation of pH (40); magnesium ion homeostasis (4); intracellular monoatomic cation homeostasis (181); copper ion homeostasis (5); manganese ion homeostasis (3); calcium ion homeostasis (92); potassium ion homeostasis (9); sodium ion homeostasis (10); multicellular organismal-level iron ion homeostasis (1)
